Organism: Gallus gallus
Source: Gene Ontology annotations
Aspect: molecular function
Evidence codes: IEA electronic annotation

Genes annotated directly (1):
- FSHB: enables, IEA

GO term: follicle-stimulating hormone activity
The action characteristic of follicle-stimulating hormone (FSH), a gonadotrophic glycoprotein hormone secreted, in mammals, by the anterior pituitary gland. Upon receptor binding, FSH stimulates growth of Graafian follicles in the ovaries in females, and stimulates the epithelium of the seminiferous tubules to increase spermatogenesis.
Identifier: GO:0016913
Synonyms: follicle stimulating hormone activity; follitropin activity; FSH activity
Parent terms: is a hormone activity
